TP53 (tumor protein p53)
Homo sapiens, ChEA3 tissue library, cervix

Content: genes co-expressed with the factor in samples of this tissue

Co-expressed genes (300):
NGEF, CDC42SE1, DOK7, POPDC2, FBXL17, ZC2HC1C, NFIC, RBM20, ENPP1, DCAKD, DR1, PAK5, ARHGAP44, KIAA0930, RND2, B4GALT1, AC005086.2, EMCN, RP11-29H23.5, CDH4, KCNMB4, AC008686.1, SARDH, SLC25A42, CNGB1,
KLHL30, FIS1, RBM23, CTD-2062F14.2, RP11-325O24.5, GNG3, PAX5, AC091493.1, ADRB1, OPRK1, SCFD2, UBTFL11, USF1, F8A2, SIX3, SHANK1, FGF12, GCM1, TBR1, HNF1B, GRIA4, MYO3B, FOXJ1, RP11-1021N1.1, DLGAP1,
RP11-77H9.1, C9orf78, PSG2, CELF5, SYCE1L, RPS2P45, RPS3AP46, KLK2, LRRC4C, IRX2, ATP5MC2P4, ADNP, ZNF683, OR2A2, GAPDHP68, BCLAF1P2, TCEANC, ZNF66, ADCY9, RP11-638L3.4, HMGN1P16, GNPTAB, RP11-788M5.3, KRT18P36, DNAJB5P1,
CT45A9, RNF5P1, RP11-475E11.9, MIR9-1HG, HABP2, MYADML, HMGB3P24, CT45A8, RP11-350G24.2, SLITRK4, CBX3P9, SLC25A48, TTLL5, DOK2, SPATA4, ITPRIPL1, SRGAP2B, RP1-203P18.1, MASP2, CDKL1, ELAVL3, AP1M1, CD3G, BAP1, RP11-820K3.2,
GLRA1, GPR35, TRIM67, RP11-717K11.2, CACNA1E, PPIAL4G, AC083899.1, LIPC, PDILT, NOVA2, LLNLF-187D8.1, ALDH1B1, RPL7AP66, MTX1LP, HTATSF1P1, LRRC19, SNX27, USP27X, CT55, SERAC1, FAM110D, RP5-928E24.4, COLQ, ZNF775, GLDN,
RPSAP6, SRSF4, KXD1, HMGN1P14, SYCP3, AMER3, IL1RAPL1, ZNF385D, TSPOAP1, FAM76A, AC002310.17, PCNX2, GDF5, FOXP2, SLC26A4, ZSWIM1, SH3GL3, EIF4BP7, RP11-266L9.1, ZNF333, H2BC26, BAG4, RP4-569D19.5, RIPPLY3, GNRHR2P1,
CTC1, FOXB1, EFNA5, KBTBD7, NUDT4B, NUDT4P2, ASPRV1, BTBD7P1, FAM234B, DCLRE1C, CELF4, KIF3B, ZNF284, MED15P9, DNAH2, WBP2NL, GSG1L, UBE2D4, MAST3, NIFKP4, AC004386.4, PPARA, NOVA1, PRR15L, PPIL6,
BROX, CACNA1A, ABC13-48559800H2.1, RP1-34L19.1, SCUBE1, SHROOM1, KLHDC1, AC074141.3, TPI1P1, GBP1P1, ADAM5, LMO3, ZNF792, LRRC37A, CTD-2521M24.13, SKA1, DAW1, RP11-345J4.3, RAB12, MS4A10, KCNT1, PPP3CA, ASGR1, ATP8A2, ADAMTS18,
ABC7-42418200C9.1, PPM1N, ITGAD, VAMP2, IPO8P1, U2AF1L4, RP11-484L7.1, ANKS4B, FNDC10, DPP9, PMVK, PMF1-BGLAP, GPLD1, HRNR, MDGA2, ZNF578, DPF3, QDPR, ICA1L, ZNF75A, DPP6, SIAE, CALHM1, RIMKLBP1, SLC22A2,
RP11-483G21.3, FGF8, MS4A4E, FKBP9P1, RP5-994D16.11, EMX2, CNDP1, LSM14B, RND1, LETM1, TNNC1, SLITRK1, ODAD3, POU2F3, MAPRE2, TPSB2, AFMID, NKX3-1, TRIM72, SAMD12, ZNF483, RP11-628J14.1, GPM6B, CCL26, MIGA1,
C6orf132, FAM178B, NEUROD1, DHRS1, CEP41, RREB1, RP11-154D6.2, AC013470.6, CDH7, MOGAT3, LIN52, LYPD4, SLC36A3, SLC4A1, RHD, ANKRD13D, ZC3H4, MARK2, KLHL34, DLX6, FBXW10B, RAD54L2, PRKACA, RNF168, GDPGP1,
SHOX, MUC17, KLK7, ETHE1, CCNC, CACNA1D, ADD2, PER2, PDE11A, SLC35G5, CNR2, COMP, PSD4, CCNDBP1, HINT3, CCDC85B, ZNF444, RAB2B, KLLN, SLC60A2P1, FAM124A, RP11-349N19.2, RP11-451G4.2, TFAP4, CD180
